Tolterodine
Homo sapiens, Enrichr library MAGMA Drugs and Diseases

Set type: genes mapped to variants associated with a trait
Resource: https://github.com/nybell/drugsets/tree/main/DATA/GENESETS

Genes (10):
- CHRM1 (cholinergic receptor muscarinic 1)
- CHRM2 (cholinergic receptor muscarinic 2)
- CHRM3 (cholinergic receptor muscarinic 3)
- CHRM4 (cholinergic receptor muscarinic 4)
- CHRM5 (cholinergic receptor muscarinic 5)
- CYP1A2 (cytochrome P450 family 1 subfamily A member 2)
- CYP2C19 (cytochrome P450 family 2 subfamily C member 19)
- CYP2C9 (cytochrome P450 family 2 subfamily C member 9)
- CYP2D6 (cytochrome P450 family 2 subfamily D member 6 (gene/pseudogene))
- CYP3A4 (cytochrome P450 family 3 subfamily A member 4)
